# ERBB2 (erb-b2 receptor tyrosine kinase 2)

Organism: Homo sapiens
Source: LncTarD

Positively regulated targets (1):
- LINC00458 (long independently transcribed non-coding RNA 458): Her2-receptor positive breast cancer, cell proliferation(+); PMID 31211468
